Organism: Homo sapiens
Source: Harmonizome dataset DISEASES Curated Gene-Disease Association Evidence Scores 2025
Set type: disease
Association: gene-disease associations by integrating evidence from manual literature curation
Measurement: association by literature curation

Genes (10):
- PTGIS (prostaglandin I2 synthase)
- BMPR2 (bone morphogenetic protein receptor type 2)
- ATP2B1 (ATPase plasma membrane Ca2+ transporting 1)
- AGT (angiotensinogen)
- EIF2AK4 (eukaryotic translation initiation factor 2 alpha kinase 4)
- AGTR1 (angiotensin II receptor type 1)
- NOS3 (nitric oxide synthase 3)
- NOS2 (nitric oxide synthase 2)
- EDNRA (endothelin receptor type A)
- SELE (selectin E)

Gene list: Hypertension
Persistently high systemic arterial BLOOD PRESSURE. Based on multiple readings (BLOOD PRESSURE DETERMINATION), hypertension is currently defined as when SYSTOLIC PRESSURE is consistently greater than 140 mm Hg or when DIASTOLIC PRESSURE is consistently 90 mm Hg or more. (Experimental Factor Ontology, EFO_0000537)
